GO term: L-fuconate dehydratase activity
Species: Aspergillus nidulans FGSC A4
Database: Gene Ontology annotations
Description: Catalysis of the reaction: L-fuconate = 2-dehydro-3-deoxy-L-fuconate + H2O.
Identifier: GO:0050023
Synonyms: L-fuconate hydratase activity
Parent terms: is a hydro-lyase activity
Aspect: molecular function
Evidence codes: IEA electronic annotation

Genes annotated directly (1):
- ANIA_06035 (mandelate racemase/muconate lactonizing enzyme family protein): enables, IEA
